Transcription factor: TIGD2 (tigger transposable element derived 2)
Species: Homo sapiens
Database: ChEA3 tissue library, cervix
Content: genes co-expressed with the factor in samples of this tissue

Co-expressed genes (300):
SUV39H2, ZBED8, DDHD2, PDZD8, PPP4R3B, DUS4L, BIVM, ANKRD31, SMAD5, ABCB10, BAG5, ZFP62, RANBP6, OTUD6B, CDC7, GTF3C3, UHMK1, ZNF232, TMX2P1, MRS2, SKIC3, RBAK, ZNF749, QRSL1, GUF1,
ABCD3, NANP, MBLAC2, BBS10, GFM2, KICS2, PRELID3B, ZBTB33, AMD1, PURB, LYSMD1, KLHL9, ZNF816-ZNF321P, PRKAB2, BIVM-ERCC5, ACSBG2, ZNF311, RHEBP2, BORA, MSANTD4, TRMT5, RTN4IP1, MTFR1, RP11-761N21.2, KITLG,
ZNHIT6, CUL2, FBXO9, TUBE1, FKTN, IFT56, PCGF6, ZNF146, FRG1GP, PTAR1, SLC35G1, ZBTB26, RP11-288C17.1, ORC5, ZKSCAN4, ZNF266, CMTR2, DEPDC1, ZBTB6, RHEBP1, QDPR, TMED8, KIF5B, PLAG1, EFCAB7,
VIPAS39, RPRD1A, NCAPG, TIMM8A, ASAH2, PSIP1, NUDT21, GNPDA2, POT1, MEMO1P1, PIGW, OR1F12P, ZNF189, USP1, KLHL31, TRMT13, KBTBD6, ALKBH8, TRUB1, GGTA2P, METTL4, NMD3, CHEK1, CPB2, POLR1B,
EPB41L4B, PIGM, GRSF1, RP11-673D15.9, THAP5, FEM1B, RPE, PRIM1, ZFAND1, SRSF1, MYBL1, LSM11, RANBP3L, ZNF473, CCDC54, PPDPFL, DNAAF10, ZW10, PLK4, MIS12, MTX3, RELCH, MYSM1, HYCC1, TRIM32,
PABIR1, FBXO28, FBXW2, PKN2, USP45, SSX2IP, CAND1, CEBPG, CTAGE15, MGME1, KIF2A, HMGB1P31, PDSS1P2, TOMM70, DIMT1, VN1R83P, ZZZ3, CHUK, GRPEL2, TMPO, ANKRD29, PDS5A, PPAT, SNX24, PDIK1L,
TSEN15, ALG2, ZNF148, AGTPBP1, SERTAD4, ZRANB2, LUC7L2, APC, ZSCAN9, FAM199X, HLTF, DCAF16, URI1, CTC-360J11.4, UBA5, IGHVIII-44, MTERF3, C4orf46, WDR43, FUBP1, PRKD3, GLMN, ASAH2B, ZKSCAN8P1, RP11-480G7.2,
ZNF510, RPS3AP2, GPSM2, PLPP6, LNP1, YES1, RAD54B, BLOC1S5-TXNDC5, SNAPC3, JRKL, TGDS, MFAP3, RWDD4, MTNAP1, TEX2, TIGD4, CFHR3, WDR36, KBTBD7, NEIL3, TMEM69, PPP4R3A, RP5-882O7.4, ABITRAM, CHAC2,
NEU3, POLR3F, PLK2, RUMY4, STYXL1, AUNIP, ZGRF1, ETAA1, TBL1XR1, MIB1, NUP43, CENPE, ZNF443, CPSF2, NAE1, MTERF2, FRG1FP, PDCD2, DPH5, RFESD, NDUFAF6, C2orf68, TSPYL1, EXOC8, VPS54,
TRMT61B, DNM1L, ZCCHC4, AC020915.2, UCHL5, CIP2A, ZNF112, ADNP, PHOSPHO2, LPGAT1, ATP5F1AP10, CTNNAL1, TLCD4-RWDD3, TMEM263, DCLRE1A, RP11-835E18.4, TTK, LRRC58, RP11-140L24.4, CTA-313A17.3, PLEKHA8P1, PTPDC1, RP11-29H23.7, RFXAP, ZNF594,
PFN4, FAR1, OPA1, RPL23AP6, ZC3H11A, PGBD1, ELK4, CSNK2A2, AC006130.4, RPL9, IMPACT, CDC16, SLC25A46, SMARCAD1, LIG4, PKDREJ, MAK16, WDR53, RUMY3, LYRM9, VCPIP1, SHLD2P3, KIF18A, DIO2, ELP1,
PRIMPOL, SPDL1, CNOT7, CTD-3199J23.6, RIMBP3C, DCAF4L2, GAPDHP15, CAMSAP2, CEP57, ARHGAP21, CRKL, THAP12, UTP15, RAG2, RLIM, PHKB, RFC3, HNRNPA1P16, POLR3G, IPO5, CCDC87, ZNF398, FAM111B, DIS3, ARV1
